# metabolite repair

Organism: Rattus norvegicus
Source: Gene Ontology annotations
Aspect: biological process
Evidence codes: IBA biological aspect of ancestor; IDA direct assay

A cellular process that, through single- or multi-step enzymatic reactions, repairs useless or toxic endogenous compounds, formed as by-products of primary metabolism, by converting them into useful metabolites.

Genes annotated directly (2):
- Naxd (NAD(P)HX dehydratase): involved in, IDA PMID:24611804; IBA
- Naxe (NAD(P)HX epimerase): involved in, IDA PMID:24611804

Further genes annotated to more specific terms (6):
Mapda Suclg1 Clybl Adk Sucla2 Pgp

Identifier: GO:0110051
Parent terms: is a metabolic process
Child terms with annotated genes: toxic metabolite repair (6)
